# Carbohydrate-binding-like fold

Organism: Homo sapiens
Source: Harmonizome dataset InterPro Predicted Protein Domain Annotations
Set type: protein domain
Association: protein-protein domain associations by sequence similarity to domain signatures
Measurement: association by computational motif search

Genes (7):
- GPCPD1 (glycerophosphocholine phosphodiesterase 1)
- EMC7 (ER membrane protein complex subunit 7)
- NOMO2 (NODAL modulator 2)
- EPM2A (EPM2A glucan phosphatase, laforin)
- NOMO1 (NODAL modulator 1)
- NOMO3 (NODAL modulator 3)
- STBD1 (starch binding domain 1)

Link: https://www.ebi.ac.uk/interpro/entry/IPR013784
